GO term: hippocampal mossy fiber
Species: Canis lupus familiaris
Database: Gene Ontology annotations
Description: An axon of a hippocampal granule cell, including dentate gyrus granule cell and CA3 granule cell, characterized by expansions (mossy fiber expansions) giving the fibers a mossy appearance. These unmyelinated axons were first described by Ramon y Cajal.
Identifier: GO:0097457
Parent terms: is a axon
Child terms with annotated genes: dentate gyrus mossy fiber (1); hippocampal mossy fiber expansion (2)
Aspect: cellular component
Evidence codes: IEA electronic annotation

Genes annotated directly (1):
- SLC30A3 (solute carrier family 30 member 3): located in, IEA

Further genes annotated to more specific terms (3):
MAPK8IP1, MICAL1, TNN
